RRAGC (Homo sapiens): relations recorded in curated interaction databases

RRAGC interacts with ACTG1 (BioGRID) [PMID 35831314]; ATP6V0D1 (DIP) [PMID 25567906]; ATP6V1A (IntAct) [PMID 25561175]; ATP6V1B2 (IntAct/DIP) [PMID 25561175, 25567906]; ATXN1L (BioGRID) [PMID 16713569]; ATXN3 (BioGRID) [PMID 33157014]; C5AR1 (BioGRID) [PMID 33961781]; CCR6 (BioGRID) [PMID 33961781]; CFTR (IntAct) [PMID 36012204]; CMTM5 (BioGRID) [PMID 33961781]; DEPDC5 (IntAct/DIP/BioGRID) [PMID 23723238, 25366275, 28199315]; EIF4E (BioGRID) [PMID 35831314]; EIF4G1 (BioGRID) [PMID 35831314]; FLCN (BioGRID) [PMID 24081491]; FPR2 (IntAct/BioGRID) [PMID 28514442]; HMGB1 (BioGRID) [PMID 35831314]; HSPA8 (BioGRID) [PMID 32687490]; HSPH1 (BioGRID) [PMID 35831314]; IFITM1 (BioGRID) [PMID 33961781, 34709727]; IFITM3 (BioGRID) [PMID 34709727]; KRAS (IntAct/BioGRID) [PMID 30194290]; LAMP2 (BioGRID) [PMID 34079125]; LAMP3 (BioGRID) [PMID 34079125]; LAMTOR1 (IntAct/DIP/BioGRID) [PMID 20381137, 22424946, 22980980, 25561175, 25567906, 33961781 and 1 more]; LAMTOR2 (IntAct/DIP/BioGRID) [PMID 20381137, 22980980, 25561175, 25567906, 33961781].
RRAGC interacts with LAMTOR3 (IntAct/BioGRID) [PMID 20381137, 22980980, 25561175, 33961781]; LAMTOR4 (IntAct/BioGRID) [PMID 22980980, 25561175, 33961781]; LAMTOR5 (IntAct/BioGRID) [PMID 22980980, 25561175, 33961781]; LARP1 (BioGRID) [PMID 35831314]; LGALS3 (IntAct/BioGRID) [PMID 26186194, 28514442, 33961781]; LGALS8 (IntAct/BioGRID) [PMID 26186194, 28514442, 33961781]; LGALS9 (IntAct/BioGRID) [PMID 26186194, 28514442, 33961781]; LGALS9B (BioGRID) [PMID 33961781]; LGALS9C (IntAct/BioGRID) [PMID 26186194, 28514442, 33961781]; MIOS (BioGRID) [PMID 23723238]; MITF (BioGRID) [PMID 36608670]; MPP3 (IntAct/BioGRID) [PMID 21988832]; MPZL2 (HPRD) [PMID 11073942]; MTOR (IntAct/BioGRID) [PMID 21981924, 24337580, 25446900, 28716898]; NOL8 (BIND/BioGRID/HPRD) [PMID 14660641]; NPRL2 (BioGRID) [PMID 26582740]; NPRL3 (BioGRID) [PMID 28199306]; NRAS (IntAct/BioGRID) [PMID 30194290]; NUPR1 (BioGRID) [PMID 32780723]; PLEKHA4 (BioGRID) [PMID 31091453]; PRKN (BioGRID) [PMID 35256949, 35509820]; PSMB7 (BioGRID) [PMID 35831314]; RAB7A (BioGRID) [PMID 34432599]; RAB9A (IntAct/BioGRID) [PMID 29568061, 34079125]; RPTOR (IntAct/DIP/BioGRID) [PMID 18497260, 21816923, 21981924, 24337580, 25446900, 25561175 and 3 more].
RRAGC interacts with RRAGA (BIND/IntAct/DIP/BioGRID) [PMID 11073942, 16189514, 20381137, 21816923, 21981924, 22424946 and 13 more]; RRAGB (IntAct/DIP/BioGRID/HPRD) [PMID 11073942, 20381137, 21981924, 22424946, 22980980, 24337580 and 4 more]; RRAGD (BioGRID) [PMID 24337580]; SFN (BioGRID) [PMID 35831314]; SLC38A9 (IntAct/DIP/BioGRID) [PMID 25561175, 25567906]; SLK (BioGRID) [PMID 35831314]; SQSTM1 (BioGRID) [PMID 21981924]; ST13 (BioGRID) [PMID 35831314]; TBC1D7 (BioGRID) [PMID 28561026]; TFE3 (BioGRID) [PMID 36608670]; TFEB (BioGRID) [PMID 36608670]; TRAF6 (BioGRID) [PMID 23911927]; TRIM33 (BioGRID) [PMID 35831314]; TRIM67 (BioGRID) [PMID 36215168]; TSC1 (BioGRID) [PMID 24529380]; TSC2 (BioGRID) [PMID 24529380]; WDR24 (BioGRID) [PMID 23723238]; WNT2 (IntAct/BioGRID) [PMID 21988832]; ZRANB1 (BioGRID) [PMID 33853758].
RRAGC is in a complex with RRAGA (IntAct) [PMID 14681455, 23723238, 31601764, 36097072]; RRAGB (IntAct) [PMID 14681455, 23723238, 31601764, 36097072].